Generalized Hypertrichosis Terminalis, with or without Gingival Hyperplasia
Homo sapiens, Rat Genome Database disease ontology annotations

Identifier: DOID:9006967
Synonyms: chromosome 17q24.2-q24.3 deletion syndrome; CHROMOSOME 17q24.2-q24.3 DUPLICATION SYNDROME; Fibromatosis, Gingival, with Hypertrichosis; GINGIVAL FIBROMATOSIS-HYPERTRICHOSIS SYNDROME; HTC3; HYPERTRICHOSIS, CONGENITAL GENERALIZED, WITH OR WITHOUT GINGIVAL HYPERPLASIA
Parent terms: is a gingival fibromatosis; is a hypertrichosis; is a Chromosome Deletion
Evidence codes: EXP inferred from experiment; IAGP association of genotype and phenotype

Genes annotated directly (1):
- ABCA5 (ATP binding cassette subfamily A member 5): EXP from CTD; IAGP from ClinVar; IAGP from OMIM; 2 more
